Disease: photosensitivity disease
Species: Rattus norvegicus
Database: Alliance of Genome Resources disease annotations
Description: Abnormal responses to sunlight or artificial light due to extreme reactivity of light-absorbing molecules in tissues. It refers almost exclusively to skin photosensitivity, including sunburn, reactions due to repeated prolonged exposure in the absence of photosensitizing factors, and reactions requiring photosensitizing factors such as photosensitizing agents and certain diseases. With restricted reference to skin tissue, it does not include photosensitivity of the eye to light, as in photophobia or photosensitive epilepsy.
Identifier: DOID:3159
Synonyms: actinic dermatitis; Actinic Reticuloid Syndrome; Actinic Reticuloid Syndromes; Chronic Actinic Dermatitis; Photodermatitis; Photosensitivity Disorder
Parent terms: is a dermatitis; is a skin disease
Child terms with annotated genes: xeroderma pigmentosum (13); UV-sensitive syndrome (3); Kindler syndrome (3); photosensitive trichothiodystrophy (4)
Evidence codes: IEA electronic annotation

Associated genes (4):
- RT1-Db1 (RT1 class II, locus Db1): implicated via orthology, IEA based on HLA-DRB1 (Hsa)
- Eln (elastin): marker via orthology, IEA based on ELN (Hsa)
- Brd2 (bromodomain containing 2): implicated via orthology, IEA based on BRD2 (Hsa)
- RT1-Db2 (RT1 class II, locus Db2): implicated via orthology, IEA based on HLA-DRB1 (Hsa)

Further genes annotated to more specific terms (20):
Ercc3, Ercc5, Terf2, Ercc8, Ercc4l1, Fermt2, Uvssa, Ercc2, Ercc1, Gtf2h5, Ddb2, Ercc4, Xpa, LOC120103497, Xpc, Polh, Ercc6, Fermt3, Ddb1, Fermt1
